negative regulation of viral process
Homo sapiens, Harmonizome dataset GO Biological Process Annotations 2025

Any process that stops, prevents, or reduces the frequency, rate or extent of a multi-organism process in which a virus is a participant. (Gene Ontology, GO_0048525)

Link: http://amigo.geneontology.org/amigo/term/GO:0048525
Set type: biological process
Association: gene-biological process associations from curated gene annotations
Measurement: association by literature curation

Genes (67):
APCS, APOBEC3A_B, APOBEC3C, APOBEC3F, APOBEC3G, ARK2N, BANF1, BST2, BTBD17, CCL5, CH25H, CSNK2B, EIF2AK2, FAM111A, HEXIM1, IFI16, IFIH1, IFIT1, IFIT5, IFITM1, IFITM2, IFITM3, IFNB1, IFNL3, IL32,
ILF3, ISG15, ISG20, LARP7, LTF, MAVS, MBL2, MID2, MX1, N4BP1, OAS1, OAS2, OAS3, OASL, PLSCR1, PPIA, PROX1, PTX3, RNASEL, RSAD2, SHFL, SLPI, SP100, SRPK1, SRPK2,
STAT1, TNF, TNIP1, TRIM11, TRIM13, TRIM14, TRIM21, TRIM27, TRIM31, TRIM32, TRIM6-TRIM34, TRIM62, UBP1, VAPB, ZC3HAV1, ZFP36, ZNFX1
